Organism: Homo sapiens
Source: Harmonizome dataset GO Biological Process Annotations
Set type: biological process
Association: gene-biological process associations from curated gene annotations
Measurement: association by literature curation

Genes (8):
SFRP1, GREM1, EIF2AK2, NELL1, BCL2, SMAD3, ATRAID, PLXNB1

Set: negative regulation of osteoblast proliferation
Any process that stops, prevents or reduces the rate or extent of osteoblast proliferation. (Gene Ontology, GO_0033689)
Link: http://amigo.geneontology.org/amigo/term/GO:0033689
